# gga-miR-1733

Organism: Gallus gallus
Source: miRDB v6.0
Method: targets predicted by MirTarget, scored from 50 to 100; a score above 80 is most likely real

Predicted targets, score 80 to 90 (23):
ANKRD26 ARID2 RPS6KA3 ZNF839 PIN1 LEMD2 NT5DC3 BAG5 UBXN2A ONECUT1 NPAT PAG1 SYNDIG1 RAB10 EDNRA ARHGEF6 GPR149 LARP4B NEXMIF TMEM178B CCDC9B KLHDC10 PLPP7

Predicted targets, score 90 to 100 (10):
- EFNB1 (ephrin B1)
- TM9SF3 (transmembrane 9 superfamily member 3)
- XKR9 (XK related 9)
- SHROOM4 (shroom family member 4)
- BCO1 (beta-carotene oxygenase 1)
- SOX12 (SRY-box 12)
- RASL10B (RAS like family 10 member B)
- FAM102A (family with sequence similarity 102 member A)
- NFASC (neurofascin)
- FLRT3 (fibronectin leucine rich transmembrane protein 3)

Transcript models since retired from RefSeq, score 80 or more (35):
XM_015298904 XM_015282141 XM_015298908 XM_015298911 XM_015292519 XM_416008 XM_015298668 XM_416565 XM_015294372 XM_418070 XM_015281029 XM_015298912 XM_004937554 XM_015299391 XM_015298910 XM_004936919 XM_015279494 XM_004937551 XM_015299392 XM_015298909 XM_015281048 XM_015284975 XM_015283541 XM_015289832 XM_015284974
XM_015298905 XM_015299394 XM_015282822 XM_015281043 XM_004948523 XM_015281040 XM_004948302 XM_015298669 XM_015298907 XM_004937533
